Androsterone
Homo sapiens, Harmonizome dataset MW Enzyme Metabolite Associations

An androstanoid that is 5alpha-androstane having a hydroxy substituent at the 3alpha-position and an oxo group at the 17-position. It is a metabolite of dehydroepiandrosterone . (Chemical Entities of Biological Interest Ontology, CHEBI_16032)

Link: https://www.kegg.jp/entry/C00523
Set type: metabolite
Association: protein-metabolite associations from low-throughput or high-throughput metabolomics studies
Measurement: association by data aggregation

Genes (15):
AKR1C4, UGT1A10, UGT1A4, UGT1A6, UGT1A7, UGT1A8, UGT1A9, UGT2A1, UGT2A2, UGT2B10, UGT2B15, UGT2B17, UGT2B28, UGT2B4, UGT2B7
